CTCF G1E MM9
Mus musculus (genes given as human orthologs), ChEA3, ENCODE ChIP-seq library

Content: genes bound by the factor in one ENCODE ChIP-seq experiment

Putative targets (1849):
AAAS AADAT AAMDC AANAT AARS2 ABCA1 ABCA2 ABCA3 ABCB8 ABCC10 ABCC5 ABCC8 ABHD14A ABHD14B ABHD5 ABHD8 ABLIM3 ABR ABT1 ABTB2 ACADVL ACBD4 ACCSL ACHE ACRBP
ACSS2 ACTB ACTR1A ACTR1B ACYP1 ADAM9 ADAMTS8 ADAMTSL5 ADAR ADAT1 ADCK5 ADCY7 ADGRF3 ADHFE1 ADK ADNP ADPRHL1 ADPRS ADRA2A ADRA2B ADRM1 ADSL ADSS1 AFMID AGFG1
AGO1 AGO2 AHCYL1 AHDC1 AHSA1 AIP AIRE AKAP14 AKAP8L AKT1 ALDH16A1 ALDH18A1 ALDH5A1 ALDH7A1 ALDH8A1 ALG10B ALG5 ALKBH2 ALKBH4 ALKBH7 ALPK1 ALS2 AMH AMIGO3 AMN
AMZ2 ANGPTL6 ANKLE1 ANKRD13B ANKRD13D ANKRD2 ANKRD39 ANKRD46 ANKRD52 ANKRD6 ANP32B AOC2 AOX1 AP1B1 AP1M1 AP1M2 AP3M1 AP4E1 AP5B1 AP5S1 APBA1 API5 APLF APMAP APOA1
APOB APOBEC2 APOO AQR ARF5 ARHGAP39 ARHGAP9 ARHGDIA ARHGEF39 ARID2 ARID3A ARL2 ARL5C ARL8B ARMC5 ARMC7 ARPC3 ARPC5 ARRB2 ARRDC1 ARRDC2 ARRDC3 ART4 ARTN ASB16
ASB4 ASB6 ASCL5 ASF1B ASGR1 ASIC1 ASL ATAD2B ATG9B ATL1 ATMIN ATOH8 ATOSA ATOSB ATP5MC2 ATP6V0D1 ATP6V0E2 ATP6V1D ATP6V1G2 ATP7A ATP8B2 ATXN1 ATXN2L ATXN7L1 AURKAIP1
AVL9 AZI2 B3GALT6 B3GAT2 B3GLCT B3GNT8 B3GNT9 B4GALNT1 B4GALT7 B9D1 BAK1 BAMBI BAZ1B BAZ2A BBC3 BBS1 BBS10 BCAS2 BCL2 BCL2L1 BCL6B BDH2 BECN1 BEST1 BHLHE40
BICDL2 BLVRB BMS1 BOLA2 BOLA3 BPI BPTF BRD7 BRK1 BSG BTBD6 BTG1 BTNL10P BUD13 BYSL C1QA C1QBP C1RL C2CD4B CAB39 CABIN1 CABP1 CACNA1S CACNB3 CACYBP
CALCOCO2 CAMTA2 CARHSP1 CARM1 CARS2 CASKIN2 CASP2 CASTOR1 CBFA2T3 CBL CBLC CBX6 CBY1 CCDC102A CCDC110 CCDC124 CCDC126 CCDC137 CCDC142 CCDC59 CCDC71L CCDC83 CCDC88C CCDC97 CCIN
CCNA2 CCNY CCR10 CCR4 CCT7 CD276 CD2BP2 CD300LG CD55 CD6 CDC123 CDC14A CDC16 CDC34 CDC42BPG CDC42EP2 CDC42EP4 CDC73 CDH10 CDH24 CDIPT CDK17 CDK18 CDK2AP2 CDK5RAP1
CDK5RAP3 CDK6 CDK9 CDKL4 CEACAM19 CEBPB CEBPE CELF1 CELF5 CEMIP2 CENATAC CENPB CENPC CENPS CEP120 CEP164 CEP170B CEP70 CEP76 CEP85 CERCAM CFAP210 CFAP52 CFD CGNL1
CHADL CHD1L CHD9 CHEK2 CHMP1A CHP1 CHPF CHRM1 CIAO3 CIBAR2 CIDEB CIZ1 CLCN2 CLDN20 CLEC4G CLPB CLU CNEP1R1 CNIH1 CNN2 CNNM2 CNNM3 CNNM4 CNPPD1 CNTNAP1
CNTRL COASY COG1 COG2 COIL COL13A1 COL14A1 COL1A1 COL26A1 COL9A2 COMMD1 COMTD1 COPG1 COPS5 COPS7A COQ2 CORO1C CORO2A COX14 COX15 COX17 COX19 COX6A1 COX6A2 COXFA4L2
CPED1 CPLANE2 CPSF1 CPSF7 CPT1A CPZ CRB2 CRB3 CRBN CREBL2 CRH CRISP2 CRK CRLS1 CROCC CRYBA2 CRYZ CS CSF3 CSK CSMD3 CSNK2A2 CSPP1 CSTL1 CTC1
CTCF CTDSP1 CTHRC1 CTSO CTXN1 CUEDC2 CUL5 CUTC CXCR1 CXXC1 CYB561D1 CYBRD1 CYP1A1 CYP1B1 CYP2W1 CYTH4 DACT3 DALRD3 DAND5 DAPK2 DAPK3 DAZAP2 DBNL DCTN1 DCTPP1
DDAH2 DDO DDX18 DDX20 DDX24 DDX41 DDX46 DDX47 DECR2 DEF8 DENND10 DENND2B DENND4B DENND6B DENR DERA DET1 DGAT1 DGCR6 DGKZ DHFR DHRS1 DHRS13 DHRS3 DHRS4
DHX16 DHX34 DHX58 DHX8 DHX9 DIP2A DIP2B DIPK1A DLK2 DLX2 DNAH1 DNAJB2 DNAJB5 DNAJB9 DNAJC11 DNAJC22 DNAJC27 DNER DNM1 DNMBP DNMT3L DNPEP DOK4 DOP1A DPH7
DPP8 DPYSL5 DRC10 DRC12 DRC2 DSCR8 DSTYK DTD1 DTL DTWD2 DTX3L DTYMK DUOXA1 DUS3L DUSP1 DUSP12 DUSP13B DUSP16 DUSP23 DUSP28 DUSP3 DVL2 DYNC1LI2 DYNLT2 DYNLT5
ECHDC1 ECT2L EDAR EDN1 EEF1A1 EEF2 EFCAB6 EFNA1 EFNA4 EFNB1 EFNB2 EGR1 EGR2 EHBP1L1 EHD1 EHD2 EID2 EID2B EIF2AK1 EIF2B4 EIF2B5 EIF2S1 EIF3F EIF3G ELF3
ELF4 ELN ELOB ELP6 EMILIN2 EMP3 ENDOV ENOPH1 ENTPD6 EP400 EPHA1 EPHB1 EPHB6 ERAP1 ERBB3 ERCC1 ERCC4 ERCC5 ERFE ERH ERLIN2 ERMP1 ERP27 ESCO1 ESPN
ESR2 ESS2 ETFDH ETS2 ETV2 EXD1 EXOG EXOSC6 EXOSC8 EXT2 EXTL3 FABP12 FADD FADS2 FAF2 FAM131B FAM133B FAM161A FAM167B FAM171A2 FAM178B FAM187B FAM220A FAM227A FAM3C
FAM53B FAM89B FANCA FANCC FANCE FBL FBXL15 FBXL22 FBXL6 FBXO33 FBXO34 FBXO42 FBXO43 FBXO6 FBXO7 FCHO2 FCHSD2 FDXACB1 FEM1A FERMT3 FES FFAR1 FHIP2A FIG4 FITM2
FKBP2 FKTN FMOD FNDC5 FNDC8 FNTB FOXA1 FOXD2 FOXS1 FPGS FRG1 FRMD6 FTO FUCA1 FUT7 FXR2 GAA GABPB2 GADD45B GADD45G GADD45GIP1 GALNT10 GALP GALT GARIN1A
GAS1 GAS2L1 GASK1B GATA3 GATB GBP3 GCC1 GCLM GDA GDF15 GDF5 GEMIN4 GET1 GFI1B GFM1 GGA1 GGT7 GH1 GIGYF1 GIMAP3P GIMAP8 GINS4 GIPC3 GIT1 GJA3
GJC2 GLI1 GLIPR1L1 GLIPR2 GLOD5 GLYCTK GMFG GNAI3 GNAT1 GNG10 GNG7 GNG8 GNL3L GNMT GNPDA1 GNPTAB GOLGA2 GOLGB1 GORASP2 GOSR1 GOT1L1 GOT2 GPAA1 GPR107 GPR108
GPR153 GPR160 GPRASP2 GPRC5B GRHPR GRIFIN GRINA GRK2 GRK4 GRK5 GRM8 GRN GRPEL1 GTF2H2 GTF3C5 GTF3C6 GTSF1L GUCA1B GUCY1B2 GVINP1 GYS1 GZF1 H1-6 H2AC13 H2AC25
H2AZ1 H2BC13 H3-3A H3-3B H4C11 H4C3 H6PD HAPLN2 HASPIN HAUS4 HCN3 HCRT HCRTR1 HDAC1 HDAC10 HDDC3 HECTD1 HES2 HES6 HEXIM1 HGFAC HIF1AN HIF3A HJURP HM13
HMCN1 HMG20B HNRNPDL HNRNPH1 HOMER3 HOOK2 HOXC10 HOXC5 HPS1 HS1BP3 HSCB HSD17B14 HSD17B6 HSD3B7 HSH2D HSP90AB1 HSPB9 HYCC1 IAH1 ICAM4 IDNK IDUA IFIH1 IFIT2 IFT122
IFT22 IFT38 IFT46 IGFBP4 IGSF8 IL17RC IL3RA ILF3 ING5 INHBE INKA1 INO80D INPP5E INTS1 INTS14 INTS7 IQGAP2 IRAK1 IRAK2 IRAK3 IRF5 IRF9 IRGC IRS2 ISCA1
ISCU ISG20L2 ISLR2 ITGA10 ITGA4 ITGA8 ITGB6 ITIH1 ITLN1 ITPK1 JAGN1 JAK2 JRK JUN KANSL1 KATNBL1 KAZALD1 KBTBD13 KCNA7 KCNG3 KCNH4 KCNK13 KCNK4 KCTD11 KCTD18
KCTD6 KDELR1 KDM1A KDM3B KDM7A KEAP1 KHK KIDINS220 KIF18B KIF1B KIF20B KIF23 KIF26A KIFAP3 KIFC1 KIFC2 KLC2 KLC3 KLF1 KLF16 KLHDC10 KLHDC9 KLHL11 KLHL24 KLK10
KMT2B KMT5A KMT5B KPNA6 KPTN KRTCAP2 KYAT1 LACTBL1 LAMA5 LAMC1 LAMTOR2 LARP1B LETMD1 LGI4 LGR6 LHX9 LIF LIMD1 LIMK2 LMBRD1 LMO1 LMTK2 LPCAT3 LPCAT4 LRIG2
LRP10 LRP4 LRRC15 LRRC24 LRRC41 LRRC45 LRRC59 LRRC66 LRRC71 LRRK1 LRRN3 LRWD1 LSM11 LSM2 LSM4 LSR LTB LTB4R2 LTBP2 LTBP4 LYL1 LYRM9 LYZL6 M6PR MADCAM1
MAFA MAGIX MAGT1 MAN2A2 MAN2B1 MAN2B2 MAN2C1 MAP2K1 MAP3K3 MAP3K6 MAP4K5 MAP7 MAPK14 MAPK1IP1L MAPK3 MAPK9 MAPKAPK3 MAPKAPK5 MAPT MARCHF9 MARCKSL1 MARF1 MARS1 MAST1 MAT2A
MATN4 MBD4 MC1R MC5R MCM3AP MCM5 MCPH1 MCTP1 MDK MDM2 MEAF6 MED11 MED13 MED20 MED23 MED4 MEGF8 MELTF MESP1 METTL17 METTL21A METTL25 METTL25B METTL2A METTL5
MFSD8 MGST3 MICAL2 MICAL3 MIDN MIEN1 MIF4GD MIPEP MIR129-1 MIR141 MIR143 MIR145 MIR148B MIR17 MIR17HG MIR191 MIR19A MIR200C MIR20A MIR23A MIR24-2 MIR27A MIR2861 MIR3065 MIR338
MIR375 MIR3960 MIR425 MIR449A MIR449B MIR449C MIR484 MIR499A MIR615 MIR718 MIR92B MIRLET7B MLF2 MLLT1 MLST8 MMAA MMP17 MND1 MORN3 MPC1 MPND MPP2 MRGBP MRM1 MRM2
MRPL11 MRPL16 MRPL17 MRPL23 MRPL34 MRPL38 MRPL45 MRPL53 MRPL9 MRPS12 MRPS14 MRPS16 MRPS2 MRPS33 MS4A10 MSANTD1 MSH3 MSH4 MSRA MST1R MT1A MT2A MTERF1 MTF1 MTFMT
MTFP1 MTHFD1L MTHFD2 MTMR6 MTRF1L MTX1 MUC1 MUS81 MXD1 MXD3 MYC MYCL MYH11 MYH3 MYL11 MYL6 MYO1A MYO1H MYO3B MYO7A MYOG MYOZ1 MYRF N4BP2L2 NABP2
NAE1 NAGPA NAPRT NARF NBN NCEH1 NCF1 NCK1 NCKAP1 NCKIPSD NDRG3 NDUFA12 NDUFA13 NDUFA6 NDUFAB1 NDUFAF3 NDUFAF4 NDUFB10 NDUFB7 NDUFC1 NDUFS2 NDUFV1 NDUFV2 NECAP1 NECAP2
NECTIN2 NEFH NEK7 NEK8 NEMP1 NEMP2 NES NEU1 NEUROG2 NFATC4 NFKB2 NFKBIL1 NFX1 NGDN NGFR NHEJ1 NHP2 NIBAN3 NIFK NIPAL3 NIPBL NIPSNAP2 NIT2 NKIRAS2 NLE1
NLRX1 NME1 NME6 NME8 NMS NMUR1 NOB1 NOC3L NOL11 NOL7 NOL9 NOMO1 NOP10 NOP14 NOP56 NOP9 NOTUM NPC1 NPDC1 NPFF NPL NPM3 NPR1 NPR2 NR1H3
NR6A1 NRP2 NRXN2 NSFL1C NSMCE4A NT5C NT5C1A NTN5 NUDT1 NUDT17 NUDT5 NUDT8 NUP133 NUS1 NWD1 NXPE4 NXPH1 NYAP1 OAT OCEL1 OCM OCSTAMP ODF2 OGFOD2 OLFML3
OMA1 ORAI1 OTOS OTUD3 OVCA2 OXLD1 OXT P2RX1 P2RY13 P2RY6 P3H3 PABPC1 PABPC4 PAFAH2 PAIP2 PALM PAPSS2 PARL PARP3 PARP9 PATZ1 PAXBP1 PCBP2 PCDHB17P PCDHB3
PCDHB4 PCDHB6 PCDHB8 PCDHGA11 PCDHGB6 PCDHGB7 PCED1A PCNT PCP4 PCSK7 PDCD2L PDK2 PDLIM7 PDRG1 PDS5A PDS5B PDXP PDZD7 PDZD9 PEAR1 PENK PEX1 PEX10 PEX26 PEX5
PEX7 PFDN5 PFN1 PGA5 PGAM5 PGGHG PGM3 PHF1 PHLPP1 PHOSPHO2 PHRF1 PHYH PHYKPL PIDD1 PIEZO1 PIGC PIGO PIGV PIGZ PIH1D1 PIM1 PINK1 PINLYP PINX1 PIP5K1C
PIP5KL1 PITPNC1 PITPNM1 PKLR PKN3 PLBD2 PLCB3 PLCD3 PLCH2 PLCL1 PLEC PLEKHB1 PLEKHG2 PLEKHG5 PLEKHO2 PLIN3 PLIN4 PLK4 PLPP2 PLPP5 PLRG1 PLXDC1 PLXNA2 PLXNC1 PMM1
PMPCB PMVK PNISR PNP POLA2 POLD1 POLD2 POLE POLE2 POLM POLR1F POLR2C POLR2F POLR2H POLR2I POLR2J POLR3A POLR3E POM121 POP5 POP7 POU2F2 PPA2 PPARD PPDPF
PPFIA3 PPFIA4 PPIF PPM1F PPM1G PPM1J PPOX PPP1R13L PPP1R14A PPP1R9B PPP2CB PPP2R2D PPP3R1 PPP4R3B PPP5C PPP6R2 PPRC1 PPY PRADC1 PRCP PRDX1 PRELID1 PRKAB1 PRKAG1 PRMT3
PRMT9 PRND PRODH2 PRPF18 PRPH PRPSAP1 PRSS41 PRSS56 PRSS57 PSMA1 PSMB4 PSMC3IP PSMC4 PSMC6 PSMD1 PSMD6 PSMG2 PSMG3 PSORS1C2 PSTK PTGDR2 PTGES2 PTGR1 PTK2B PTMA
PTMS PTP4A2 PTPN2 PTPN7 PTPRE PTPRF PTPRU PTPRVP PTS PXMP2 PXN PYCR3 PYM1 QSER1 QTRT1 QTRT2 R3HCC1 RAB12 RAB13 RAB24 RAB27A RAB2B RAB32 RAB37 RAB3IP
RABAC1 RABGGTA RAC3 RACK1 RAD51AP1 RAD51D RAE1 RAI1 RALGAPB RALGDS RAPGEF1 RARS1 RASA4 RASAL1 RASD1 RASGRP2 RASL10A RASL11A RASSF5 RBAK RBM15B RBM17 RBM45 RBM48 RBM4B
RBPJL RCC1 RCC2 RCOR1 RCOR2 RDH10 RDH11 RELT REPS1 RETREG2 REV1 REXO1 RFC2 RFC3 RFC5 RFFL RFWD3 RFX7 RGS3 RHBDD2 RHBDF2 RHOC RHOD RHOF RHOG
RHOT1 RILP RIMBP3 RIN1 RINT1 RIPOR3 RMND5A RMND5B RNASEL RND2 RNF126 RNF139 RNF14 RNF214 RNF215 RNF216 RNF41 RNF43 RNF8 RNPEPL1 RPGR RPGRIP1L RPL10A RPL11 RPL13A
RPL18A RPL26 RPL27 RPL36 RPL36A RPL37 RPL38 RPL41 RPL5 RPL7 RPL7L1 RPL8 RPLP0 RPLP1 RPP14 RPP21 RPP25L RPP30 RPS14 RPS17 RPS19BP1 RPS26 RPS29 RPS3A RPS4X
RPS5 RRAGA RRBP1 RRH RRM2 RRP1 RRP9 RRS1 RSAD1 RSF1 RSPH6A RTCA RTN2 RTN4 RTN4RL1 RUFY2 RUFY4 RUNX1 RUVBL2 RWDD2A RWDD2B RWDD3 RXFP3 RYR1 S100A14
S100A7A S1PR1 S1PR4 SAA3P SAAL1 SACK1D SACK1E SACK1H SAMD1 SAMD4B SAMD9L SAP25 SARS2 SART3 SBF1 SCAF11 SCAF8 SCAI SCAP SCARA5 SCARNA2 SCGB1C1 SCN3A SCNN1G SCO2
SCPEP1 SCRN2 SDAD1 SDC3 SDF2L1 SDF4 SDHAF2 SEC14L1 SEC14L5 SEC24C SEC31B SECISBP2 SELENOI SEMA4C SENP3 SERPINB9 SERTAD3 SETD6 SF3A3 SF3B2 SFN SFPQ SFXN3 SH2D4B SH3BP5
SH3GL1 SH3GLB1 SIK1 SIK2 SIK3 SIRT7 SIX5 SKIC8 SLC10A4 SLC12A3 SLC12A9 SLC16A14 SLC17A7 SLC25A1 SLC25A22 SLC25A23 SLC25A28 SLC25A37 SLC25A38 SLC25A45 SLC25A5 SLC26A6 SLC2A4 SLC30A1 SLC30A5
SLC33A2 SLC35B1 SLC35B2 SLC35E4 SLC36A1 SLC39A13 SLC39A9 SLC41A3 SLC43A2 SLC44A4 SLC48A1 SLC4A9 SLC52A2 SLC52A3 SLC5A5 SLC5A8 SLC66A1 SLC6A4 SLC6A8 SLC9A1 SLC9A4 SLCO2B1 SLCO5A1 SLITRK5 SLX1B
SLX9 SMAP2 SMARCD1 SMC3 SMIM1 SMIM12 SMIM13 SMIM5 SMIM8 SMOC1 SMPD4 SNAI1 SNAPC5 SNAPIN SNHG12 SNHG7 SNORA16A SNORA17A SNORA17B SNORA2C SNORA41 SNORA44 SNORA61 SNORA68 SNORA7A
SNORD110 SNORD15B SNORD1C SNORD32A SNORD33 SNORD37 SNORD43 SNORD52 SNORD57 SNORD73B SNORD82 SNORD83B SNORD93 SNORD95 SNORD96A SNORD99 SNRNP25 SNRPD1 SNRPE SNX15 SNX17 SNX19 SOCS1 SOCS2 SOCS3
SORCS2 SOST SOX6 SPAG1 SPAG7 SPART SPATA20 SPC24 SPNS1 SPR SPRED1 SPRY1 SPRYD4 SPSB2 SRCIN1 SRD5A3 SRP9 SSH2 ST6GALNAC6 STAG1 STAG2 STAT6 STIM1 STK11 STK4
STOML1 STPG1 STRA8 STX3 SUDS3 SUFU SUMO3 SUOX SWAP70 SYNGR1 SYNGR2 SYPL1 SYT8 TAAR9 TAB1 TAF1C TAFA2 TAGLN TAMM41 TANGO2 TANGO6 TAP2 TAPBP TAS1R1 TASP1
TATDN1 TBC1D21 TBC1D7 TBC1D9B TBCB TBX6 TCAF2 TCAM1P TCEA2 TCERG1 TCHP TCP11 TCTN1 TCTN3 TDRD12 TECR TEKT4 TELO2 TENT5A TENT5B TESK1 TESK2 TEX2 TEX22 TEX261
TEX264 TFAP4 TFEB TGFA TGFB1 TGFB1I1 TGFB3 TGM2 THAP11 THBS3 THUMPD2 TIAL1 TIGD2 TIMCC TIMELESS TIMM21 TIMM22 TINF2 TIPE2 TIRAP TJP3 TK1 TKFC TLCD1 TLE6
TLR1 TLR6 TM2D2 TM4SF5 TM7SF2 TMC8 TMCC2 TMCO1 TMED4 TMEM106C TMEM11 TMEM134 TMEM141 TMEM14A TMEM163 TMEM167B TMEM170A TMEM191C TMEM198 TMEM201 TMEM220 TMEM232 TMEM270 TMEM278 TMEM44
TMEM50A TMEM62 TMEM82 TMEM87B TMEM92 TMEM95 TMOD4 TMPRSS9 TMTC2 TMTC4 TNFAIP3 TNK2 TNP2 TNS1 TOMM40L TONSL TOP1MT TOR1AIP1 TOR1AIP2 TOR2A TOR3A TOX4 TPD52L1 TPD52L2 TPGS1
TPH2 TPR TPRKB TRAF5 TRAF7 TRAM1 TRAPPC3 TRAPPC3L TRAPPC5 TREX1 TRIB3 TRIM14 TRIM31 TRIM46 TRIM50 TRIM69 TRIP10 TRIP6 TRMT10A TRPC4AP TRPM5 TRPV2 TRRAP TSC1 TSC22D2
TSEN2 TSEN54 TSFM TSHR TSLIG3B TSPAN1 TSPAN18 TSPOAP1 TSPYL1 TSSK6 TSTD3P TTC19 TTC5 TTC7B TTC9B TTLL4 TTLL6 TTYH1 TWSG1 TYRO3 TYW3 U2AF2 UBA2 UBB UBE2E3
UBE2L6 UBE2Q1 UBE3D UBE4A UBQLN4 UBR3 UBR7 UCHL3 UCK1 UCKL1 UGCG UNC45A UNC5CL UNG UPF3A UPK1A UPK2 UQCRC1 UQCRC2 UQCRH URAD USB1 USF2 USH1G USP2
USP22 USP42 UTP25 UTP3 UTP6 VAMP5 VARS2 VAT1 VAV1 VAV2 VEGFA VIPAS39 VKORC1 VPS16 VPS18 VPS36 VPS37D VPS4A VTI1A WBP2 WDFY2 WDR18 WDR37 WDR38 WDR41
WDR5 WDR70 WDR76 WEE2 WFDC9 WFIKKN1 WIF1 WIZ WNK1 WNT7A WNT7B WRAP53 WSB2 WWOX XTBD1 XYLB YBEY YBX2 YDJC YIF1A YJU2 YPEL2 YTHDF2 ZBTB33 ZBTB34
ZBTB39 ZBTB45 ZBTB48 ZC2HC1A ZC2HC1C ZC3H10 ZC3H14 ZC3H7A ZCCHC4 ZDHHC18 ZDHHC22 ZDHHC6 ZFP91 ZFTRAF1 ZMYM2 ZMYM5 ZMYND10 ZNF638 ZNG1A ZNRF1 ZPBP ZSWIM7 ZYX ZZZ3
